Organism: Rattus norvegicus
Source: Rat Genome Database disease ontology annotations
Evidence codes: ISO sequence orthology

Genes annotated directly (1):
- Ttbk2 (tau tubulin kinase 2): ISO from CTD; ISO from OMIM; ISO from ClinVar PMID:18037885

Disease: spinocerebellar ataxia 11
An autosomal dominant cerebellar ataxia that is characterized by ataxia, nystagmus, pyramidal abnormalities and peripheral neuropathy, has material basis in mutation in the TTBK2 gene.
Identifier: DOID:0050961
Synonyms: SCA11; spinocerebellar ataxia type 11; TTBK2-related condition
Parent terms: is a autosomal dominant cerebellar ataxia
